# LINC01179

Organism: Homo sapiens
Source: Enrichr library lncHUB lncRNA Co-Expression
Set type: genes whose expression correlates most with the named gene across public RNA-seq samples
Resource: https://amp.pharm.mssm.edu/lnchub/

Genes (100):
- FSCN1 (fascin actin-bundling protein 1)
- DUSP7 (dual specificity phosphatase 7)
- KRT6C (keratin 6C)
- PHLDB2 (pleckstrin homology like domain family B member 2)
- GSDME (gasdermin E)
- PRNP (prion protein (Kanno blood group))
- PLEK2 (pleckstrin 2)
- CLCA2 (chloride channel accessory 2)
- DCBLD1 (discoidin, CUB and LCCL domain containing 1)
- COL17A1 (collagen type XVII alpha 1 chain)
- AHNAK2 (AHNAK nucleoprotein 2)
- CDH3 (cadherin 3)
- LAMA3 (laminin subunit alpha 3)
- NRG1 (neuregulin 1)
- GPR68 (G protein-coupled receptor 68)
- C10orf55 (chromosome 10 putative open reading frame 55)
- ULBP2 (UL16 binding protein 2)
- ITPRIP (inositol 1,4,5-trisphosphate receptor interacting protein)
- PLSCR3 (phospholipid scramblase 3)
- MSN (moesin)
- INHBA (inhibin subunit beta A)
- SLC38A2 (solute carrier family 38 member 2)
- TUBA4A (tubulin alpha 4a)
- MAF (MAF bZIP transcription factor)
- JAG1 (jagged canonical Notch ligand 1)
- PLAU (plasminogen activator, urokinase)
- MEAK7 (MTOR associated protein MEAK7)
- FLRT2 (fibronectin leucine rich transmembrane protein 2)
- KRT14 (keratin 14)
- THSD1 (thrombospondin type 1 domain containing 1)
- TLL1 (tolloid like 1)
- ITGA6 (integrin subunit alpha 6)
- GJB3 (gap junction protein beta 3)
- GSDMC (gasdermin C)
- RRAGC (Ras related GTP binding C)
- TM4SF19 (transmembrane 4 L six family member 19)
- GJB2 (gap junction protein beta 2)
- KCTD11 (potassium channel tetramerization domain containing 11)
- CYP27C1 (cytochrome P450 family 27 subfamily C member 1)
- ITGA5 (integrin subunit alpha 5)
- COLGALT1 (collagen beta(1-O)galactosyltransferase 1)
- P4HA2 (prolyl 4-hydroxylase subunit alpha 2)
- CNGB1 (cyclic nucleotide gated channel subunit beta 1)
- KRT6B (keratin 6B)
- KLF10 (KLF transcription factor 10)
- AJUBA (ajuba LIM protein)
- KRT16 (keratin 16)
- EXT1 (exostosin glycosyltransferase 1)
- TGFB1 (transforming growth factor beta 1)
- KRT6A (keratin 6A)
- MAP7D1 (MAP7 domain containing 1)
- EXT2 (exostosin glycosyltransferase 2)
- MYO1B (myosin IB)
- STON2 (stonin 2)
- BNC1 (basonuclin zinc finger protein 1)
- SH2D5 (SH2 domain containing 5)
- FRMD6 (FERM domain containing 6)
- MSANTD3 (Myb/SANT DNA binding domain containing 3)
- ATP10D (ATPase phospholipid transporting 10D (putative))
- PPP4R1 (protein phosphatase 4 regulatory subunit 1)
- HTR7 (5-hydroxytryptamine receptor 7)
- EIF2S1 (eukaryotic translation initiation factor 2 subunit alpha)
- EFNB1 (ephrin B1)
- COL5A1 (collagen type V alpha 1 chain)
- PTHLH (parathyroid hormone like hormone)
- GJB6 (gap junction protein beta 6)
- PPP1R18 (protein phosphatase 1 regulatory subunit 18)
- KLF7 (KLF transcription factor 7)
- NIPAL4 (NIPA like domain containing 4)
- PANX1 (pannexin 1)
- LAMB3 (laminin subunit beta 3)
- SFN (stratifin)
- BMP1 (bone morphogenetic protein 1)
- IL24 (interleukin 24)
- DSE (dermatan sulfate epimerase)
- ARSI (arylsulfatase family member I)
- LAMC2 (laminin subunit gamma 2)
- COL7A1 (collagen type VII alpha 1 chain)
- TRPV3 (transient receptor potential cation channel subfamily V member 3)
- MICALL1 (MICAL like 1)
- TUBB6 (tubulin beta 6 class V)
- VEGFC (vascular endothelial growth factor C)
- MMP10 (matrix metallopeptidase 10)
- TM4SF19-DYNLT2B (TM4SF19-DYNLT2B readthrough (NMD candidate))
- LUZP1 (leucine zipper protein 1)
- LTBP1 (latent transforming growth factor beta binding protein 1)
- GJB5 (gap junction protein beta 5)
- CD109 (CD109 molecule)
- FOSL1 (FOS like 1, AP-1 transcription factor subunit)
- ACTN1 (actinin alpha 1)
- TENM2 (teneurin transmembrane protein 2)
- EHD2 (EH domain containing 2)
- LRRC8C (leucine rich repeat containing 8 VRAC subunit C)
- SNAI2 (snail family transcriptional repressor 2)
- CDH13 (cadherin 13)
- LIMA1 (LIM domain and actin binding 1)
- NDRG1 (N-myc downstream regulated 1)
- SPHK1 (sphingosine kinase 1)
- PTGFRN (prostaglandin F2 receptor inhibitor)
- MMP13 (matrix metallopeptidase 13)
